# mitochondrial RNA metabolic process

Organism: Aspergillus nidulans FGSC A4
Source: Gene Ontology annotations
Aspect: biological process
Evidence codes: IEA electronic annotation

The chemical reactions and pathways involving RNA transcribed from the mitochondrial genome and occurring in the mitochondrion.

Genes annotated directly (1):
- ANIA_06540 (Pet127 family protein): involved in, IEA

Further genes annotated to more specific terms (19):
ala1, ANIA_00894, ANIA_00936, ANIA_00951, ANIA_01710, ANIA_02508, ANIA_02971, ANIA_03034, ANIA_03073, ANIA_03657, ANIA_04723, ANIA_05623, ANIA_06577, ANIA_07609, ANIA_08780, ANIA_10353, ANIA_10784, ANIA_11125, trm5

Identifier: GO:0000959
Parent terms: is a RNA metabolic process
Child terms with annotated genes: mitochondrial RNA catabolic process (3); mitochondrial RNA processing (10); mitochondrial transcription (1); tRNA aminoacylation for mitochondrial protein translation (6); mitochondrial tRNA processing (7); mitochondrial RNA modification (4)
